GO term: manchette assembly
Species: Macaca mulatta
Database: Gene Ontology annotations
Description: The aggregation, arrangement and bonding together of a set of components to form a manchette.
Identifier: GO:1905198
Synonyms: manchette formation
Parent terms: is a cellular component assembly; part of spermatid development
Aspect: biological process
Evidence codes: IBA biological aspect of ancestor; IEA electronic annotation

Genes annotated directly (1):
- MEIG1 (meiosis/spermiogenesis associated 1): involved in, IBA

Genes annotated directly: involved in, IEA (5):
- CCDC146 (coiled-coil domain containing 146)
- CCDC181 (coiled-coil domain containing 181)
- PFN4 (profilin family member 4)
- SPAG17 (sperm associated antigen 17)
- STK33 (serine/threonine kinase 33)
